pantothenate transmembrane transport
Xenopus laevis, Gene Ontology annotations

The process in which pantothenate is transported across a membrane. Pantothenate is the anion of pantothenic acid, the amide of beta-alanine and pantoic acid; it is a B complex vitamin that is a constituent of coenzyme A and is distributed ubiquitously in foods.

Identifier: GO:0015887
Synonyms: pantothenate membrane transport; pantothenate transport; vitamin B5 transport
Parent terms: is a monocarboxylic acid transport; is a vitamin transmembrane transport; is a modified amino acid transport; is a carboxylic acid transmembrane transport
Aspect: biological process
Evidence codes: IEA electronic annotation

Genes annotated directly (1):
- slc5a6.L (solute carrier family 5 (sodium/multivitamin and iodide cotransporter), member 6 L homeolog): acts upstream of or within, IEA
